STARD4-AS1
Homo sapiens, Enrichr library lncHUB lncRNA Co-Expression

Set type: genes whose expression correlates most with the named gene across public RNA-seq samples
Resource: https://amp.pharm.mssm.edu/lnchub/

Genes (100):
ZNF439, PHF21A, MTF2, MED28, ZNF445, ZNF382, MSANTD3-TMEFF1, ZKSCAN8, ZNF496, OR14A16, ADAMTS7, ATXN7L2, DCP2, ZNF333, ZNF84, FAM193A, ZKSCAN7, MPHOSPH9, CPXM1, ZNF286A, ZCCHC3, ZNF660, P3H1, SEPTIN6, MEX3B,
CEP57L1, ZNF177, PGBD1, PRRG3, HNRNPA0, ZNF546, AGO3, SRSF12, TMEFF1, RBM4B, MFAP2, ADAMTS10, PRR3, ZNF529, S100PBP, TIGD1, TCF4, PIAS2, MEX3A, CBX5, FUS, ZNF346, TMSB15B, SFPQ, HNRNPH1,
ZNF26, ZNF521, SUGP2, PNISR, PDE7A, DNMT3A, DMTF1, C4orf46, UBTD2, ZNF519, CCDC88A, SOX11, STMN1, SOX4, DBN1, HSF2, ZFHX4, LRRC37B, DCHS1, LUC7L, TIA1, GPC2, HNRNPA1, EXTL2, LY6G5B,
ARHGAP33, PTBP2, MDM4, CERKL, SETDB1, RBMX, RBBP4, TRO, ZNF738, AGPAT4, SCML2, YPEL1, TUT4, KCNAB3, FAM216A, NREP, TAS2R19, ZNF891, GPX7, FZD2, CMTM3, TUBB, CCDC14, SMO, WDR27
